ubiquitin protein ligase activity
Homo sapiens, miEAA, miRPathDB GO Molecular function mature

microRNAs (14):
hsa-miR-106a-5p hsa-miR-106b-5p hsa-miR-17-5p hsa-miR-20a-5p hsa-miR-20b-5p hsa-miR-21-5p hsa-miR-29a-3p hsa-miR-29b-3p hsa-miR-29c-3p hsa-miR-30c-5p hsa-miR-519d-3p hsa-miR-541-5p hsa-miR-5692a hsa-miR-93-5p
